# embryonal

Organism: Homo sapiens
Source: Harmonizome dataset GeneRIF Biological Term Annotations
Set type: biological term
Association: gene-biological term associations from literature-supported statements describing functions of genes
Measurement: association by literature curation

Genes (104):
ACKR3 AKT1 ALK ALPP APEX1 ATR BCL2L1 BRAF BRCA2 BUB1B CCND2 CCND3 CCNE1 CDK4 CDKN1B CRIPTO CTNNB1 CXCR4 DICER1 DLK1 DMD DNMT1 DNMT3A DNMT3B DNMT3L
EGFR EMB ERBB2 ERF ESRG FN1 FOXO1 GATA4 GHRL GJA3 GLI1 GPC3 GPER1 HDAC1 HLA-G HRAS IFNG IGF1R IL10 JUP KIT KRAS KRT19 LACRT LIN28A
MAP2K1 MAP2K2 MDM2 MEG3 MIR206 MIR302B MOK MTHFR MYC MYCN MYOD1 NANOG NANOGP8 NKX2-5 NOTCH1 NRIP1 PAX3 PAX7 PCNA PDPN PDS5B PODXL POU5F1 PRDM1 PRMT5
PROM1 PTPN11 SALL4 SGCA SLC2A3 SLC5A5 SOX17 SOX2 SOX8 SPANXA1 SST TERT TGFB1 TGFBR2 THRA TNF TP53 TP63 TPD52 TSPAN31 TTF1 TTYH1 UTF1 VEGFA WNT1
YAP1 YBX1 ZFPM2 ZNF202
